Blushing
Homo sapiens, DisGeNET, all sources

UMLS: C0005874
Class: Sign or Symptom

Score below 0.1, mostly text-mined (8):
TNFRSF8, F3, RET, SLC6A4, SMC3, BCL2L11, FBLIM1, GOPC
